# Nitrogen metabolism

Organism: Drosophila melanogaster
Source: FlyEnrichr library KEGG 2019
Set type: genes taking part in a curated pathway

Genes (18):
CAH16, bb8, CAH4, CAH6, Gs2, CG9674, CAH15, CAHbeta, CAH5, CAH2, CAH13, CAH9, CAH8, CAH3, Gs1, Gdh, CAH7, CAH1
